ZNF696 (zinc finger protein 696)
Homo sapiens, ChIP-Atlas target genes

Method: ChIP-seq peaks within 1 kb of the transcription start site, averaged over public experiments; at most 1,000 genes are listed

Genes ranked by mean peak score (15):
- WDR74 (WD repeat domain 74)
- DNAJB4 (DnaJ heat shock protein family (Hsp40) member B4)
- SIRT4 (sirtuin 4)
- KPTN (kaptin, actin binding protein)
- POLDIP3 (DNA polymerase delta interacting protein 3)
- C12orf57 (chromosome 12 open reading frame 57)
- OPLAH (5-oxoprolinase, ATP-hydrolysing)
- MPV17L2 (MPV17 mitochondrial inner membrane protein like 2)
- TTI2 (TELO2 interacting protein 2)
- DDAH2 (DDAH family member 2, ADMA-independent)
- TSPOAP1 (TSPO associated protein 1)
- H2BC5 (H2B clustered histone 5)
- NUP214 (nucleoporin 214)
- H1-2 (H1.2 linker histone, cluster member)
- MSH4 (mutS homolog 4)
